Organism: Mus musculus
Source: MSigDB 2026.2.Mm, GO biological process

Members (11):
Ucn Ucn2 Tmem74 Crhr1 Zfp212 Penk Nr4a2 Crh Hcn1 Ucn3 Crhr2

Gene list: GOBP_GENERAL_ADAPTATION_SYNDROME
general adaptation syndrome
Exact source: GO:0051866
